# PMC8302622-41598 2021 94442 MOESM11 ESM.xlsx-Pkd1 Up Pkd2 Down GSEA-Unnamed 1

Organism: Homo sapiens
Source: Enrichr library Rummagene signatures
Set type: gene sets mined from supplementary tables of open-access papers
Resource: https://rummagene.com/

Labelled up (69):
- ADGRL3 (adhesion G protein-coupled receptor L3)
- ALDH1A1 (aldehyde dehydrogenase 1 family member A1)
- ANGPT1 (angiopoietin 1)
- ANK2 (ankyrin 2)
- ANXA1 (annexin A1)
- ARHGDIB (Rho GDP dissociation inhibitor beta)
- ARMCX4 (armadillo repeat containing X-linked 4)
- ATP6V1B1 (ATPase H+ transporting V1 subunit B1)
- BCHE (butyrylcholinesterase)
- BRINP3 (BMP/retinoic acid inducible neural specific 3)
- CCN4 (cellular communication network factor 4)
- CD44 (CD44 molecule (IN blood group))
- CDH10 (cadherin 10)
- CDKL5 (cyclin dependent kinase like 5)
- CEMIP (cell migration inducing hyaluronidase 1)
- CERS3 (ceramide synthase 3)
- CHRDL1 (chordin like 1)
- CLDN9 (claudin 9)
- COL11A1 (collagen type XI alpha 1 chain)
- CTSO (cathepsin O)
- CTXN3 (cortexin 3)
- DACH2 (dachshund family transcription factor 2)
- DMD (dystrophin)
- DSEL (dermatan sulfate epimerase like)
- EMP1 (epithelial membrane protein 1)
- EMP3 (epithelial membrane protein 3 (MAM blood group))
- EPHA3 (EPH receptor A3)
- EPHA7 (EPH receptor A7)
- EPHB3 (EPH receptor B3)
- EYA4 (EYA transcriptional coactivator and phosphatase 4)
- GDNF (glial cell derived neurotrophic factor)
- GPD1 (glycerol-3-phosphate dehydrogenase 1)
- GULP1 (GULP PTB domain containing engulfment adaptor 1)
- GXYLT2 (glucoside xylosyltransferase 2)
- IGF2 (insulin like growth factor 2)
- IL1RN (interleukin 1 receptor antagonist)
- ITM2A (integral membrane protein 2A)
- LRFN5 (leucine rich repeat and fibronectin type III domain containing 5)
- LTBP1 (latent transforming growth factor beta binding protein 1)
- MEST (mesoderm specific transcript)
- MGAT3 (beta-1,4-mannosyl-glycoprotein 4-beta-N-acetylglucosaminyltransferase)
- MGP (matrix Gla protein)
- NAP1L3 (nucleosome assembly protein 1 like 3)
- NKAIN1 (sodium/potassium transporting ATPase interacting 1)
- NRK (Nik related kinase)
- OSR1 (odd-skipped related transcription factor 1)
- PABPC4L (poly(A) binding protein cytoplasmic 4 like)
- PAX3 (paired box 3)
- PCDH10 (protocadherin 10)
- PCDH11X (protocadherin 11 X-linked)
- PCDH11Y (protocadherin 11 Y-linked)
- PCDH9 (protocadherin 9)
- PDGFC (platelet derived growth factor C)
- PIEZO2 (piezo type mechanosensitive ion channel component 2)
- PROS1 (protein S)
- PWWP3B (PWWP domain containing 3B)
- ROBO1 (roundabout guidance receptor 1)
- SEMA3D (semaphorin 3D)
- SH3KBP1 (SH3 domain containing kinase binding protein 1)
- SH3RF2 (SH3 domain containing ring finger 2)
- SI (sucrase-isomaltase)
- TG (thyroglobulin)
- TWIST1 (twist family bHLH transcription factor 1)
- UCHL1 (ubiquitin C-terminal hydrolase L1)
- VGLL3 (vestigial like family member 3)
- VSNL1 (visinin like 1)
- WHRN (whirlin)
- WNT10A (Wnt family member 10A)
- WNT6 (Wnt family member 6)

Study: PMC8302622
